Organism: Mus musculus
Source: Mouse Genome Informatics, Mammalian Phenotype annotations of single-gene genotypes

Genes whose perturbation gives this phenotype (8):
- Oprm1 (opioid receptor, mu 1): Oprm1<tm1Kff>/Oprm1<tm1Kff> PMID:10835636
- Creb1 (cAMP responsive element binding protein 1): Creb1<tm1Gsc>/Creb1<tm1Gsc> PMID:8662559
- Crhr1 (corticotropin releasing hormone receptor 1): Crhr1<tm1Wrst>/Crhr1<tm1Wrst> PMID:9620773; Crhr1<tm1Wrst>/Crhr1<+> PMID:9620773
- Calca (calcitonin/calcitonin-related polypeptide, alpha): Calca<tm1Jpc>/Calca<tm1Jpc> PMID:11276224
- Gria1 (glutamate receptor, ionotropic, AMPA1 (alpha 1)): Gria1<tm1Rsp>/Gria1<tm1Rsp> PMID:11404432
- Prlhr (prolactin releasing hormone receptor): Prlhr<tm1Map>/Prlhr<tm1Map> PMID:16299503
- Gpr139 (G protein-coupled receptor 139): Gpr139<tm1.1(KOMP)Vlcg>/Gpr139<tm1.1(KOMP)Vlcg> PMID:31416932
- Rgs4 (regulator of G-protein signaling 4): Rgs4<tm1.1Jbr>/Rgs4<tm1.1Jbr> PMID:15870291

Phenotype: decreased behavioral withdrawal response
decrease in the intensity or duration of behaviors displayed after discontinuation of an addictive substance
Identifier: MP:0009776
Synonyms: decreased behavioural withdrawal response
Parent terms: is a abnormal behavioral withdrawal response
